# pkd2

Organism: Homo sapiens
Source: Harmonizome dataset GeneRIF Biological Term Annotations
Set type: biological term
Association: gene-biological term associations from literature-supported statements describing functions of genes
Measurement: association by literature curation

polycystic kidney disease 2 (autosomal dominant). This gene encodes a member of the polycystin protein family. The encoded protein is a multi-pass membrane protein that functions as a calcium permeable cation channel, and is involved in calcium transport and calcium signaling in renal epithelial cells. This protein interacts with polycystin 1, and they may be partners in a common signaling cascade involved in tubular morphogenesis. Mutations in this gene are associated with autosomal dominant polycystic kidney disease type 2. [provided by RefSeq, Mar 2011] (NCBI Entrez Gene Database, 5311)

Genes (44):
PKD1 PKD3 ARF1 LUM CD274 KIDINS220 PKD2 PDGFC PRKCD PRKD3 PRKD2 CXCL8 ID2 PKHD1 HSPB1 IL2 PDK2 BIRC5 PRKCA DIAPH1 CSNK1E PRKD1 NCAM1 NFKB1 NFATC2
PLAU LCK GOLPH3 IFNAR1 PDE3B CAMLG PKD2L1 NTS BRAF NRG1 HDAC1 BICC1 CCKBR MAPK14 CHGA MIR17 RELA CSNK1D NHERF1
